superoxide metabolic process
Dictyostelium discoideum, Gene Ontology annotations

The chemical reactions and pathways involving superoxide, the superoxide anion O2- (superoxide free radical), or any compound containing this species.

Identifier: GO:0006801
Synonyms: oxygen free radical metabolic process; oxygen free radical metabolism; superoxide free radical metabolic process; superoxide free radical metabolism; superoxide metabolism
Parent terms: is a reactive oxygen species metabolic process
Child terms with annotated genes: removal of superoxide radicals (10); superoxide anion generation (4)
Aspect: biological process
Evidence codes: IEA electronic annotation; IMP mutant phenotype; ISS sequence or structural similarity

Genes annotated directly (3):
- sodA (superoxide dismutase): acts upstream of or within, IMP PMID:12840076 | involved in, IEA
- sod2 (superoxide dismutase): acts upstream of or within, ISS | involved in, IEA
- ncfA (cytosolic factor p67): acts upstream of or within, ISS PMID:15950752

Genes annotated directly: involved in, IEA (7):
ccs, DDB_G0277349, sodB, sodC, sodD, sodE, sodF

Further genes annotated to more specific terms (4):
- noxB (flavocytochrome b large subunit)
- noxC (flavocytochrome b large subunit)
- noxA (flavocytochrome b large subunit)
- trrA (thioredoxin reductase)
